ZBTB7A (part 3 of 4)
Homo sapiens, Harmonizome dataset ENCODE Transcription Factor Targets

zinc finger and BTB domain containing 7A.  (NCBI Entrez Gene Database, 51341)

Link: http://www.ncbi.nlm.nih.gov/gene/51341
Set type: transcription factor
Association: target gene-transcription factor associations by binding of transcription factor near transcription start site of gene
Measurement: transcription factor DNA-binding by ChIP-seq

Genes, continued:
LINC00612, LINC01011, LINC01194, LINC01465, LINC01547, LINC01565, LINC01600, LINC01816, LINC02693, LINC02716, LINC02870, LINC02875, LINC02897, LINC02908, LINC02913, LINC03033, LINC03040, LINGO1, LINGO3, LINS1, LIPA, LIPT1, LIPT2, LITAF, LIX1L,
LKAAEAR1, LLGL1, LLGL2, LMAN1, LMAN2, LMAN2L, LMBR1, LMBR1L, LMBRD1, LMBRD2, LMCD1, LMF1, LMF2, LMLN, LMNA, LMNB1, LMNB2, LMNTD2, LMO1, LMO2, LMO4, LMTK1, LMTK2, LMTK3, LMX1B,
LNP1, LNPEP, LNPK, LNX1, LNX2, LOC100128076, LOC100128164, LOC100128239, LOC100128531, LOC100128593, LOC100129046, LOC100129361, LOC100129518, LOC100129917, LOC100130093, LOC100130417, LOC100130691, LOC100130880, LOC100130950, LOC100130987, LOC100131347, LOC100131496, LOC100131564, LOC100131655, LOC100131691,
LOC100132111, LOC100132215, LOC100132352, LOC100132356, LOC100132891, LOC100133091, LOC100133315, LOC100134368, LOC100240735, LOC100268168, LOC100270746, LOC100272217, LOC100287015, LOC100287036, LOC100287042, LOC100287846, LOC100287944, LOC100288069, LOC100288181, LOC100288748, LOC100288842, LOC100288846, LOC100288911, LOC100288974, LOC100289230,
LOC100289495, LOC100289511, LOC100289561, LOC100294362, LOC100379224, LOC100499194, LOC100499484, LOC100505549, LOC100505622, LOC100505666, LOC100506023, LOC100506083, LOC100506207, LOC100506368, LOC100506469, LOC100506713, LOC100506746, LOC100506804, LOC100506844, LOC100507053, LOC100507194, LOC100507217, LOC100507250, LOC100507346, LOC100507373,
LOC100507377, LOC100507462, LOC100507501, LOC100507557, LOC100507564, LOC100507634, LOC100630918, LOC100630923, LOC113230, LOC115110, LOC143666, LOC145783, LOC145845, LOC148413, LOC148709, LOC149950, LOC150776, LOC151174, LOC153684, LOC154761, LOC200772, LOC202181, LOC220729, LOC256880, LOC257396,
LOC283335, LOC283731, LOC283856, LOC283922, LOC284023, LOC284080, LOC284648, LOC284837, LOC284865, LOC285074, LOC285484, LOC285626, LOC286059, LOC286190, LOC339807, LOC339874, LOC344967, LOC374443, LOC388849, LOC389247, LOC389332, LOC389705, LOC389765, LOC389906, LOC391322,
LOC399815, LOC400548, LOC400927, LOC401052, LOC439994, LOC440028, LOC440434, LOC440461, LOC440600, LOC440700, LOC441242, LOC441601, LOC441666, LOC442497, LOC554206, LOC63930, LOC641746, LOC642236, LOC642361, LOC642852, LOC643201, LOC643339, LOC643387, LOC643542, LOC643770,
LOC643923, LOC644145, LOC644189, LOC644656, LOC644961, LOC645166, LOC645513, LOC646626, LOC646762, LOC646862, LOC646903, LOC646938, LOC646999, LOC647323, LOC648691, LOC652276, LOC653486, LOC654342, LOC727710, LOC728175, LOC728323, LOC728392, LOC728613, LOC728730, LOC728739,
LOC728743, LOC728752, LOC728819, LOC729506, LOC729609, LOC729911, LOC729966, LOC729970, LOC730101, LOC730102, LOC730668, LOC81691, LOC93622, LOH12CR2, LONP1, LONP2, LONRF1, LONRF2, LONRF3, LOX, LOXHD1, LOXL1, LOXL2, LOXL3, LOXL4,
LPAR1, LPAR2, LPAR3, LPAR5, LPCAT1, LPCAT2, LPCAT3, LPCAT4, LPGAT1, LPIN1, LPIN2, LPIN3, LPP, LPP-AS2, LPXN, LRATD2, LRBA, LRCH1, LRCH3, LRCH4, LRFN3, LRFN4, LRG1, LRIF1, LRIG1,
LRIG2, LRIG3, LRIT2, LRP1, LRP10, LRP11, LRP12, LRP2, LRP3, LRP4, LRP5, LRP6, LRP8, LRPAP1, LRR1, LRRC1, LRRC10B, LRRC14, LRRC2, LRRC20, LRRC24, LRRC25, LRRC26, LRRC27, LRRC28,
LRRC3, LRRC32, LRRC36, LRRC37A3, LRRC3C, LRRC40, LRRC41, LRRC42, LRRC45, LRRC46, LRRC47, LRRC4B, LRRC56, LRRC57, LRRC58, LRRC59, LRRC61, LRRC71, LRRC73, LRRC75A, LRRC75B, LRRC8A, LRRC8B, LRRC8C, LRRC8C-DT,
LRRC8D, LRRC8E, LRRCC1, LRRFIP1, LRRFIP2, LRRIQ3, LRRK1, LRRK2, LRSAM1, LRTOMT, LRWD1, LSG1, LSM1, LSM10, LSM11, LSM12, LSM14A, LSM14B, LSM3, LSM4, LSM5, LSM6, LSM7, LSR, LSS,
LTA4H, LTAP1, LTBP1, LTBP2, LTBP3, LTBP4, LTBR, LTK, LTN1, LTO1, LTV1, LUC7L, LUC7L2, LUC7L3, LURAP1, LURAP1L, LUZP1, LUZP6, LY6D, LY6E, LY6E-DT, LY6G6C, LY6K, LY75, LY75-CD302,
LYL1, LYN, LYPD1, LYPD3, LYPD4, LYPD6, LYPD6B, LYPLA1, LYPLA2, LYPLAL1, LYRM1, LYRM4, LYRM9, LYSMD1, LYSMD2, LYSMD3, LYSMD4, LYST, LZIC, LZTR1, LZTS2, LZTS3, M1AP, M6PR, MAB21L4,
MACF1, MACIR, MACROD1, MACROD2, MACROH2A1, MACROH2A2, MAD1L1, MAD2L1, MAD2L1BP, MAD2L2, MADCAM1, MADD, MAEA, MAF, MAF1, MAFA, MAFF, MAFG, MAFG-AS1, MAFK, MAGEA1, MAGEA8, MAGEB2, MAGED2, MAGEF1,
MAGI1, MAGI2, MAGI2-AS3, MAGI3, MAGIX, MAGOH, MAGOHB, MAGT1, MAK, MAK16, MAL2, MALAT1, MALL, MALSU1, MALT1, MAMDC4, MAML2, MAML3, MAMLD1, MAMSTR, MAN1A1, MAN1A2, MAN1B1, MAN1C1, MAN2A1,
MAN2A2, MAN2B1, MAN2B2, MAN2C1, MANBA, MANBAL, MANEA, MANEAL, MANF, MANSC1, MAOA, MAP10, MAP1A, MAP1B, MAP1LC3B, MAP1LC3B2, MAP1LC3C, MAP1S, MAP2, MAP2K1, MAP2K2, MAP2K3, MAP2K4, MAP2K5, MAP2K7,
MAP3K1, MAP3K10, MAP3K11, MAP3K12, MAP3K14, MAP3K21, MAP3K3, MAP3K4, MAP3K5, MAP3K6, MAP3K7, MAP3K8, MAP3K9, MAP4, MAP4K1, MAP4K2, MAP4K3, MAP4K4, MAP4K5, MAP6D1, MAP7, MAP7D1, MAPDA, MAPK1, MAPK11,
MAPK12, MAPK13, MAPK14, MAPK15, MAPK1IP1L, MAPK3, MAPK4, MAPK6, MAPK7, MAPK8IP1, MAPK8IP2, MAPK8IP3, MAPK9, MAPKAP1, MAPKAPK2, MAPKAPK3, MAPKAPK5, MAPKAPK5-AS1, MAPKBP1, MAPRE1, MAPRE2, MAPRE3, MAPT, MARCHF10, MARCHF3,
MARCHF4, MARCHF5, MARCHF6, MARCHF7, MARCHF8, MARCHF9, MARCKS, MARCKSL1, MARF1, MARK1, MARK2, MARK3, MARK4, MARVELD1, MARVELD2, MARVELD3, MAST1, MAST2, MAST3, MAST4, MASTL, MAT2A, MATCAP1, MATCAP2, MATK,
MATN2, MATN3, MATN4, MATR3, MAU2, MAVS, MAX, MAZ, MB21D2, MBD1, MBD2, MBD3, MBD4, MBD5, MBD6, MBIP, MBLAC1, MBLAC2, MBNL1, MBNL3, MBOAT1, MBOAT2, MBOAT7, MBP, MBTD1,
MBTPS1, MBTPS2, MC1R, MC5R, MCAM, MCAT, MCCC1, MCCC2, MCCD1, MCF2L, MCF2L-AS1, MCF2L2, MCFD2, MCIDAS, MCL1, MCM10, MCM2, MCM3AP, MCM3AP-AS1, MCM4, MCM6, MCM7, MCM8, MCMBP, MCOLN1,
MCOLN2, MCOLN3, MCPH1, MCRIP1, MCRIP2, MCRS1, MCTP1, MCTS1, MCU, MCUB, MCUR1, MDC1, MDFI, MDFIC, MDGA1, MDH1, MDH2, MDK, MDM2, MDM4, MDN1, ME1, ME2, MEA1, MEAF6,
MECOM, MECP2, MECR, MED11, MED12L, MED13, MED13L, MED14, MED15, MED16, MED17, MED18, MED19, MED20, MED21, MED22, MED23, MED25, MED26, MED29, MED30, MED31, MED7, MED8, MED9,
MEF2A, MEF2B, MEF2D, MEG3, MEGF11, MEGF6, MEGF8, MEGF9, MEIG1, MEIOB, MEIOC, MEIS2, MEIS3, MELK, MELTF, MELTF-AS1, MEMO1, MEN1, MEPCE, MERTK, MESD, MESP1, MESP2, MEST, MET,
METAP1, METAP1D, METAP2, METRN, METRNL, METTL1, METTL13, METTL14, METTL15, METTL16, METTL17, METTL18, METTL21A, METTL22, METTL23, METTL24, METTL25, METTL25B, METTL26, METTL2B, METTL4, METTL5, METTL6, METTL8, METTL9,
MEX3A, MEX3B, MEX3C, MEX3D, MFAP1, MFAP2, MFAP3, MFAP3L, MFGE8, MFHAS1, MFN1, MFN2, MFSD1, MFSD11, MFSD12, MFSD2A, MFSD2B, MFSD6, MFSD6L, MFSD8, MGA, MGAT1, MGAT2, MGAT3, MGAT4A,
MGAT4B, MGAT5B, MGC12916, MGC16275, MGC2889, MGC45800, MGC72080, MGME1, MGMT, MGRN1, MGST1, MGST2, MGST3, MIA-RAB4B, MIA2, MIA3, MIAT, MIB1, MIB2, MICAL1, MICAL2, MICAL3, MICALL1, MICALL2, MICOS10,
MICOS10-NBL1, MICOS13, MICU1, MICU2, MICU3, MID1IP1, MIDEAS, MIDN, MIEF1, MIEF2, MIEN1, MIER1, MIER2, MIER3, MIF, MIF4GD, MIGA1, MIGA2, MIIP, MIMS1, MIMS2, MIMT1, MINAR1, MINDY1, MINDY2,
MINDY3, MINDY4, MINK1, MINPP1, MIOS, MIOX, MIPEP, MIPOL1, MIR1-1HG, MIR10A, MIR1181, MIR1204, MIR1205, MIR1207, MIR1208, MIR1224, MIR1225, MIR1227, MIR1228, MIR1234, MIR124-3, MIR1247, MIR1250, MIR1253, MIR1257,
MIR1258, MIR125A, MIR126, MIR1260B, MIR1281, MIR1282, MIR1286, MIR129-2, MIR1292, MIR1306, MIR1307, MIR130A, MIR130B, MIR132, MIR135B, MIR138-1, MIR141, MIR142, MIR143, MIR144, MIR145, MIR1469, MIR146B, MIR1470, MIR148A,
MIR148B, MIR149, MIR150, MIR153-1, MIR1538, MIR1539, MIR17, MIR17HG, MIR181A2HG, MIR181B2, MIR181C, MIR181D, MIR182, MIR184, MIR18A, MIR1908, MIR191, MIR1914, MIR1915, MIR1915HG, MIR193A, MIR193B, MIR195, MIR196A1, MIR196A2,
MIR196B, MIR1976, MIR199B, MIR200A, MIR200B, MIR200C, MIR202, MIR203A, MIR203B, MIR210, MIR210HG, MIR2110, MIR212, MIR22, MIR2276, MIR2277, MIR22HG, MIR26B, MIR2861, MIR29A, MIR301B, MIR3124, MIR3128, MIR3131, MIR3142,
MIR3143, MIR3153, MIR3154, MIR3155A, MIR3155B, MIR3175, MIR3176, MIR3178, MIR3180-5, MIR3187, MIR3188, MIR3189, MIR3190, MIR3191, MIR3193, MIR3196, MIR3197, MIR3199-1, MIR3199-2, MIR31HG, MIR320A, MIR320B1, MIR330, MIR337, MIR33B,
MIR345, MIR34B, MIR34C, MIR3609, MIR3610, MIR3613, MIR3615, MIR3618, MIR3621, MIR3622A, MIR3622B, MIR3648-1, MIR3649, MIR3650, MIR3651, MIR3652, MIR3655, MIR3656, MIR365A, MIR3661, MIR3663, MIR3665, MIR3677, MIR3678, MIR3684,
MIR3687-1, MIR375, MIR378D2, MIR3907, MIR3912, MIR3913-1, MIR3913-2, MIR3917, MIR3925, MIR3928, MIR3936HG, MIR3939, MIR3940, MIR3944, MIR3960, MIR424, MIR425, MIR4252, MIR4257, MIR4258, MIR4281, MIR4285, MIR429, MIR4309, MIR4310,
MIR4313, MIR4321, MIR4322, MIR4323, MIR4420, MIR4426, MIR4429, MIR4434, MIR4442, MIR4449, MIR4453, MIR4453HG, MIR4456, MIR4461, MIR4466, MIR4469, MIR4470, MIR4472-2, MIR4479, MIR4482, MIR4488, MIR4489, MIR4492, MIR4497, MIR449C,
MIR4500HG, MIR4505, MIR4513, MIR4515, MIR4519, MIR451A, MIR451B, MIR4521, MIR4522, MIR4523, MIR4530, MIR4531, MIR4638, MIR4641, MIR4645, MIR4646, MIR4647, MIR4648, MIR4649, MIR4651, MIR4658, MIR4664, MIR4665, MIR4666A, MIR4669,
MIR4673, MIR4674, MIR4678, MIR4683, MIR4686, MIR4687, MIR4690, MIR4692, MIR4706, MIR4707, MIR4710, MIR4716, MIR4726, MIR4727, MIR4729, MIR4732, MIR4733, MIR4734, MIR4736, MIR4738, MIR4739, MIR4740, MIR4741, MIR4750, MIR4754,
MIR4756, MIR4757, MIR4758, MIR4761, MIR4763, MIR4767, MIR4777, MIR4781, MIR4783, MIR4784, MIR4785, MIR4787, MIR4792, MIR4795, MIR4800, MIR483, MIR484, MIR497, MIR497HG, MIR503, MIR564, MIR574, MIR589, MIR600, MIR611,
MIR612, MIR615, MIR618, MIR636, MIR638, MIR639, MIR641, MIR647, MIR648, MIR658, MIR661, MIR662, MIR663A, MIR663B, MIR665, MIR7-3, MIR7-3HG, MIR718, MIR760, MIR762, MIR9-1, MIR9-3, MIR92B, MIR933, MIR99B,
MIRLET7A3, MIRLET7B, MIRLET7BHG, MIRLET7E, MIRLET7I, MIS12, MIS18A, MIS18BP1, MISO1, MISP, MITD1, MITF, MIX23, MIXL1, MKI67, MKKS, MKLN1, MKNK1, MKNK2, MKRN1, MKRN2, MKRN3, MKS1, MKX, MLC1,
MLEC, MLF1, MLF2, MLH3, MLKL, MLLT1, MLLT10, MLLT11, MLLT3, MLLT6, MLNR, MLPH, MLST8, MLX, MLXIP, MLXIPL, MLYCD, MMAA, MMAB, MMACHC, MMADHC, MMD, MMGT1, MMP11, MMP14,
MMP15, MMP17, MMP19, MMP23B, MMP24, MMP25, MMP28, MMRN2, MMS19, MMS22L, MMUT, MN1, MNAT1, MND1, MNMIP1, MNT, MNX1, MOAP1, MOB1A, MOB1B, MOB2, MOB3A, MOB3B, MOB3C, MOB4,
MOCOS, MOCS1, MOCS2, MOCS3, MOGAT1, MOGAT3, MOGS, MOK, MON1A, MON1B, MON2, MORC1, MORC2, MORC2-AS1, MORC3, MORF4L1, MORN1, MORN2, MORN3, MORN4, MORN5, MOSMO, MOSPD2, MOSPD3, MOV10,
MOXD1, MPC1, MPC2, MPDU1, MPG, MPHOSPH6, MPHOSPH8, MPI, MPLKIP, MPND, MPP1, MPP2, MPP3, MPPE1, MPPED2, MPRIP, MPST, MPV17, MPV17L2, MPZL1, MPZL3, MRAP2, MRAS, MRC2, MRE11,
MREG, MRFAP1L1, MRGBP, MRGPRE, MRGPRG, MRGPRG-AS1, MRGPRX3, MRI1, MRM1, MRM2, MRM3, MRNIP, MROH6, MROH8, MRPL1, MRPL10, MRPL12, MRPL13, MRPL14, MRPL16, MRPL17, MRPL18, MRPL19, MRPL2, MRPL20,
MRPL21, MRPL23, MRPL23-AS1, MRPL24, MRPL28, MRPL30, MRPL33, MRPL34, MRPL36, MRPL37, MRPL38, MRPL39, MRPL4, MRPL40, MRPL41, MRPL43, MRPL44, MRPL45P2, MRPL46, MRPL48, MRPL50, MRPL51, MRPL52, MRPL54, MRPL55,
MRPL57, MRPL58, MRPL9, MRPS11, MRPS12, MRPS14, MRPS15, MRPS16, MRPS17, MRPS18A, MRPS18C, MRPS2, MRPS21, MRPS23, MRPS24, MRPS25, MRPS26, MRPS27, MRPS28, MRPS31, MRPS33, MRPS34, MRPS35, MRPS5, MRPS6,
MRPS7, MRRF, MRS2, MRTFA, MRTFB, MRTO4, MS4A6A, MSANTD1, MSANTD2, MSANTD3, MSANTD4, MSC, MSH2, MSH3, MSH4, MSH6, MSI1, MSI2, MSL1, MSL2, MSL3, MSLN, MSLNL, MSMO1, MSN,
MSRA, MSRB1, MSRB2, MSRB3, MST1, MST1P2, MST1R, MSTO1, MSTO2P, MSX1, MT1F, MT1X, MT2A, MTA1, MTA2, MTA3, MTAP, MTARC1, MTARC2, MTBP, MTCH1, MTCH2, MTCP1, MTDH, MTERF1,
MTERF2, MTERF3, MTERF4, MTF1, MTF2, MTFMT, MTFP1, MTFR1, MTFR1L, MTFR2, MTG1, MTG2, MTHFD1, MTHFD1L, MTHFD2, MTHFD2L, MTHFR, MTHFS, MTHFSD, MTIF2, MTIF3, MTM1, MTMR1, MTMR10, MTMR12,
MTMR14, MTMR2, MTMR3, MTMR4, MTMR6, MTMR7, MTMR8, MTMR9, MTMR9LP, MTNAP1, MTOR, MTPAP, MTPN, MTR, MTRES1, MTRF1L, MTRFR, MTRNR2L1, MTRR, MTSS1, MTSS2, MTTP, MTURN, MTUS1, MTX1,
MTX2, MUC1, MUC12, MUC17, MUC2, MUC20, MUC5B, MUC6, MUCL3, MUL1, MUM1, MUS81, MUSTN1, MUTYH, MVB12A, MVB12B, MVD, MVK, MX1, MXD1, MXD3, MXD4, MXI1, MXRA5, MXRA7,
MXRA8, MYADM, MYADML2, MYB, MYBBP1A, MYBL1, MYBL2, MYBPC2, MYBPHL, MYC, MYCBP, MYCBP2, MYCBPAP, MYCL, MYCN, MYCNOS, MYD88, MYDGF, MYEOV, MYH10, MYH11, MYH14, MYH16, MYH7, MYH7B,
MYH9, MYL12A, MYL12B, MYL4, MYL5, MYL6, MYL6B, MYL9, MYLIP, MYLK, MYLK-AS1, MYLK3, MYLK4, MYNN, MYO10, MYO15B, MYO18A, MYO18B, MYO19, MYO1B, MYO1C, MYO1D, MYO1E, MYO1F, MYO1G,
MYO5A, MYO5B, MYO5C, MYO6, MYO7A, MYO9A, MYO9B, MYOG, MYOM3, MYORG, MYPOP, MYRF, MYRF-AS1, MYRIP, MYSM1, MZF1, MZT1, MZT2A, MZT2B, N4BP1, N4BP2, N4BP2L1, N4BP2L2, N4BP3, NAA10,
NAA15, NAA16, NAA20, NAA25, NAA30, NAA35, NAA38, NAA40, NAA50, NAA80, NAAA, NAALADL1, NAB1, NAB2, NABP1, NABP2, NACA, NACAD, NACC1, NACC2, NADK, NADK2, NADSYN1, NAE1, NAF1,
NAGA, NAGK, NAGLU, NAGPA, NAGS, NAIF1, NALF1, NALF2, NAMPT, NANOS1, NANOS2, NANP, NANS, NAP1L1, NAP1L4, NAPA, NAPB, NAPEPLD, NAPG, NAPRT, NAPSA, NARF, NARS1, NARS2, NASP,
NAT14, NAT16, NAT8B, NAT9, NATD1, NAV1, NAXD, NAXE, NBAS, NBEAL1, NBEAL2, NBL1, NBN, NBPF1, NBPF15, NBPF3, NBR1, NBR2, NCALD, NCAM2, NCAN, NCAPD2, NCAPD3, NCAPG, NCAPG2,
NCAPH, NCAPH2, NCBP1, NCBP3, NCCRP1, NCDN, NCEH1, NCK1, NCK2, NCKAP1, NCKAP5L, NCKIPSD, NCLN, NCMAP, NCOA2, NCOA3, NCOA5, NCOA6, NCOR1, NCOR2, NCR1, NCR3LG1, NCS1, NCSTN, NDC1,
NDC80, NDE1, NDEL1, NDFIP1, NDFIP2, NDOR1, NDRG1, NDRG2, NDRG3, NDRG4, NDST2, NDST3, NDUFA10, NDUFA11, NDUFA12, NDUFA13, NDUFA2, NDUFA6, NDUFA7, NDUFA8, NDUFAB1, NDUFAF1, NDUFAF2, NDUFAF3, NDUFAF4,
NDUFAF5, NDUFAF6, NDUFAF7, NDUFAF8, NDUFB1, NDUFB10, NDUFB11, NDUFB2, NDUFB3, NDUFB4, NDUFB6, NDUFB7, NDUFB8, NDUFB9, NDUFC1, NDUFC2, NDUFC2-KCTD14, NDUFS1, NDUFS2, NDUFS3, NDUFS6, NDUFS7, NDUFS8, NDUFV1, NDUFV2,
NDUFV3, NEAT1, NEBL, NECAB2, NECAB3, NECAP2, NECTIN1, NECTIN2, NECTIN3, NECTIN3-AS1, NECTIN4, NEDD1, NEDD4, NEDD4L, NEDD8, NEDD8-MDP1, NEFH, NEFM, NEIL1, NEIL2, NEIL3, NEK1, NEK2, NEK3, NEK4,
NEK5, NEK6, NEK7, NEK8, NEK9, NELFA, NELFB, NELFCD, NEMF, NENF, NEO1, NES, NET1, NETO2, NEU1, NEU3, NEU4, NEURL1, NEURL1B, NEURL2, NEURL3, NEURL4, NEUROD2, NEUROG2, NEXMIF,
NEXN, NF1, NF2, NFASC, NFAT5, NFATC1, NFATC2, NFATC2IP, NFATC3, NFATC4, NFE2, NFE2L1, NFE2L2, NFE2L3, NFIA, NFIC, NFIL3, NFIX, NFKB1, NFKB2, NFKBIA, NFKBIB, NFKBID, NFKBIE, NFKBIL1,
NFKBIZ, NFRKB, NFS1, NFU1, NFXL1, NFYA, NFYB, NFYC, NGEF, NGF, NGFR, NGLY1, NGRN, NHEJ1, NHERF1, NHERF2, NHLRC1, NHLRC2, NHLRC3, NHLRC4, NHSL1-AS1, NHSL2, NHSL3, NIBAN1, NIBAN2,
NIBAN3, NICN1, NICOL1, NID1, NID2, NIF3L1, NIFK, NIM1K, NIN, NINJ1, NINL, NIP7, NIPA1, NIPA2, NIPAL1, NIPAL2, NIPAL3, NIPBL, NIPSNAP1, NIPSNAP2, NIPSNAP3A, NIPSNAP3B, NISCH, NIT1, NIT2,
NKAIN3, NKAP, NKAPD1, NKAPP1, NKD1, NKD2, NKG7, NKIRAS1, NKIRAS2, NKRF, NKTR, NKX1-2, NKX2-1, NKX2-4, NKX2-5, NKX2-8, NKX3-2, NKX6-1, NLE1, NLGN1, NLGN3, NLK, NLN, NLRC3, NLRP6,
NLRX1, NMB, NMD3, NME1, NME1-NME2, NME2, NME3, NME4, NME6, NME9, NMI, NMNAT1, NMNAT3, NMRAL1, NMRK1, NMRK2, NMT1, NMT2, NMU, NMUR1, NNMT, NNT, NOB1, NOC2L, NOC3L,
NOC4L, NOCT, NOD1, NODAL, NOG, NOL10, NOL11, NOL12, NOL3, NOL4, NOL4L, NOL7, NOL9, NOLC1, NOM1, NOMO2, NONO, NOP10, NOP14, NOP14-AS1, NOP16, NOP2, NOP53, NOP56, NOP9,
NOS1AP, NOS3, NOSIP, NOTCH1, NOTCH2, NOTCH2NLA, NOTCH3, NOTUM, NOVA1, NOVA2, NOXA1, NPAS1, NPAS2, NPAS3, NPAS4, NPAT, NPB, NPBWR2, NPC1, NPC1L1, NPC2, NPDC1, NPEPPS, NPHP1, NPHP3,
NPHP3-ACAD11, NPHP3-AS1, NPHP4, NPL, NPLOC4, NPM1, NPM3, NPNT, NPPA-AS1, NPPB, NPPC, NPR1, NPR3, NPRL3, NPTN, NPTX1, NPTXR, NPW, NPY1R, NPY5R, NQO1, NQO2, NR0B2, NR1D1, NR1D2,
NR1H2, NR1H3, NR1H4, NR2C1, NR2C2, NR2C2AP, NR2F1, NR2F2, NR2F6, NR3C2, NR4A1, NR4A2, NR4A3, NR5A1, NR6A1, NRARP, NRAS, NRBF2, NRBP1, NRBP2, NRCAM, NRDC, NRDE2, NRF1, NRG2,
NRGN, NRIP1, NRIP3, NRM, NRN1, NRN1L, NRP1, NRP2, NRROS, NRSN2, NRXN1, NRXN2, NSA2, NSD1, NSDHL, NSFL1C, NSG1, NSL1, NSMAF, NSMCE1, NSMCE2, NSMCE3, NSMCE4A, NSMF, NSUN2,
NSUN4, NSUN5, NSUN6, NT5C, NT5C1A, NT5C2, NT5C3A, NT5C3B, NT5DC1, NT5DC2, NT5DC3, NT5E, NT5M, NTAN1, NTF4, NTHL1, NTMT1, NTN1, NTN3, NTN4, NTNG1, NTPCR, NTRK1, NUAK1, NUAK2,
NUB1, NUBP1, NUBP2, NUBPL, NUCB1, NUCB2, NUCKS1, NUCLEOLIN, NUDC, NUDCD1, NUDCD2, NUDCD3, NUDT1, NUDT11, NUDT12, NUDT14, NUDT15, NUDT16, NUDT16L1, NUDT17, NUDT18, NUDT19, NUDT21, NUDT22, NUDT3,
NUDT4, NUDT4B, NUDT6, NUDT7, NUDT8, NUDT9, NUF2, NUFIP2, NUMA1, NUMB, NUMBL, NUP107, NUP133, NUP153, NUP155, NUP160, NUP188, NUP210, NUP214, NUP37, NUP43, NUP50, NUP54, NUP62, NUP62CL,
NUP85, NUP88, NUP93, NUP98, NUS1, NUSAP1, NUTF2, NVL, NXF1, NXN, NXNL2, NXPE3, NXPH1, NXPH3, NXPH4, NXT1, NYAP1, NYNRIN, OAF, OARD1, OAT, OAZ1, OAZ2, OAZ3, OBI1,
OBSL1, OCA2, OCEL1, OCIAD1, OCIAD2, OCLN, OCRL, ODAD1, ODAD2, ODAD3, ODC1, ODF2, ODF2L, ODR4, OFD1, OGA, OGDH, OGDHL, OGFOD1, OGFOD2, OGFOD3, OGFR, OGFRL1, OGG1, OGT,
OIP5, OIP5-AS1, OLA1, OLFM2, OLFML2A, OLFML2B, OLFML3, OLMALINC, OMA1, ONECUT1, ONECUT3, OPA1, OPA3, OPLAH, OPN3, OPN4, OPRK1, OPRL1, OPTN, OR2L13, ORAI1, ORAI2, ORAI3, ORC1, ORC2,
ORC4, ORC5, ORC6, ORM2, ORMDL1, ORMDL3, OS9, OSBP, OSBP2, OSBPL10, OSBPL11, OSBPL1A, OSBPL2, OSBPL3, OSBPL5, OSBPL6, OSBPL7, OSBPL8, OSCP1, OSER1, OSGEP, OSGIN1, OSGIN2, OSMR, OSR2,
OST4, OSTCP1, OSTF1, OSTM1, OTOP2, OTUB1, OTUB2, OTUD1, OTUD3, OTUD4, OTUD5, OTUD6B, OTUD7B, OTULIN, OTULINL, OTX1, OVCA2, OVOL1, OVOL2, OXLD1, OXR1, OXSM, OXSR1, OXTR, P2RX1,
P2RX2, P2RX4, P2RX5, P2RX5-TAX1BP3, P2RX6, P2RX6P, P2RY1, P2RY11, P2RY2, P3H1, P3H2, P3H3, P3H4, P4HA1, P4HA2, P4HA3, P4HB, P4HTM, PA2G4, PAAF1, PABIR1, PABIR2, PABIR3, PABPC1, PABPC1L,
PABPC4, PABPC4L, PABPN1, PACRG, PACRGL, PACS1, PACS2, PACSIN1, PACSIN2, PACSIN3, PADI3, PADI4, PAF1, PAFAH1B1, PAFAH1B2, PAFAH1B3, PAFAH2, PAGR1, PAICS, PAIP1, PAIP2, PAIP2B, PAK1, PAK2, PAK4,
PAK6-AS1, PALB2, PALD1, PALM, PALM3, PALS1, PALS2, PAM, PAM16, PAMR1, PAN2, PAN3, PAN3-AS1, PANK1, PANK2, PANK3, PANK4, PANX1, PANX2, PAOX, PAPLN, PAPOLA, PAPOLG, PAPSS1, PAPSS2,
PAQR3, PAQR4, PAQR5, PAQR6, PAQR8, PAQR9, PARD3, PARD3B, PARD6A, PARD6B, PARD6G, PARK7, PARL, PARM1, PARN, PARP1, PARP10, PARP11, PARP12, PARP14, PARP15, PARP16, PARP2, PARP3, PARP4,
PARP6, PARP8, PARP9, PARPBP, PARS2, PASK, PATJ, PATL1, PATZ1, PAWR, PAX2, PAX5, PAX6, PAX6-AS1, PAXBP1, PAXBP1-AS1, PAXIP1, PAXX, PBK, PBLD, PBRM1, PBX2, PBX3, PBX4, PBXIP1,
PC, PCBD1, PCBD2, PCBP1, PCBP1-AS1, PCBP2, PCBP4, PCCA, PCCB, PCDH1, PCDH10, PCDH9, PCED1A, PCED1B, PCF11, PCGF1, PCGF2, PCGF3, PCGF5, PCGF6, PCID2, PCIF1, PCK1, PCK2, PCLAF,
PCLO, PCM1, PCMT1, PCMTD1, PCMTD2, PCNA, PCNT, PCNX1, PCNX2, PCNX3, PCNX4, PCOLCE, PCOLCE2, PCOTH, PCP4, PCSK1, PCSK2, PCSK4, PCSK5, PCSK6, PCSK7, PCSK9, PCTP, PCYOX1, PCYOX1L,
PCYT1A, PCYT2, PDAP1, PDCD1, PDCD10, PDCD11, PDCD2, PDCD2L, PDCD4, PDCD5, PDCD6, PDCD6IP, PDCD7, PDCL, PDCL3, PDE10A, PDE1B, PDE2A, PDE3A, PDE3B, PDE4A, PDE4C, PDE4DIP, PDE5A, PDE6B,
PDE6D, PDE7A, PDE8A, PDE8B, PDE9A, PDF, PDGFA, PDGFB, PDGFC, PDGFRL, PDHB, PDHX, PDIA2, PDIA3, PDIA4, PDIA5, PDIA6, PDIK1L, PDK1, PDK2, PDK3, PDLIM1, PDLIM2, PDLIM3, PDLIM4,
PDLIM5, PDLIM7, PDP1, PDP2, PDPK1, PDPR, PDRG1, PDS5A, PDS5B, PDSS1, PDSS2, PDX1, PDXDC1, PDXDC2P-NPIPB14P, PDXK, PDXP, PDZD11, PDZD7, PDZD8, PDZD9, PDZK1IP1, PEA15, PEAK1, PEAK3, PEAR1,
PEBP1, PEF1, PEG10, PEG3, PELI1, PELI2, PELI3, PELO, PELP1, PEMT, PEPD, PER1, PER2, PER3, PERP, PES1, PET117, PEX1, PEX10, PEX11B, PEX11G, PEX12, PEX13, PEX14, PEX16,
PEX19, PEX2, PEX26, PEX3, PEX5, PEX5L, PEX6, PEX7, PFAS, PFDN1, PFDN2, PFDN4, PFDN5, PFKFB2, PFKFB3, PFKFB4, PFKL, PFKM, PFKP, PFN1, PFN2, PFN4, PGAM5, PGAP1, PGAP2,
PGAP3, PGBD1, PGBD2, PGC, PGD, PGF, PGGHG, PGGT1B, PGK1, PGLS, PGM1, PGM2, PGM2L1, PGM3, PGP, PGPEP1, PGR, PGRMC1, PGRMC2, PGS1, PHACTR4, PHAF1, PHAX, PHB1, PHB2,
PHC1, PHC3, PHETA1, PHETA2, PHF1, PHF10, PHF11, PHF12, PHF13, PHF14, PHF19, PHF2, PHF20, PHF21A, PHF21B, PHF23, PHF24, PHF6, PHF7, PHF8, PHGDH, PHIP, PHKA1, PHKA2, PHKB,
PHKG2, PHLDA1, PHLDA2, PHLDA3, PHLDB1, PHLDB3, PHLPP1, PHOSPHO1, PHOSPHO2, PHOSPHO2-KLHL23, PHPT1, PHRF1, PHTF1, PHTF2, PHYH, PHYHD1, PHYHIPL, PHYKPL, PI4K2A, PI4K2B, PI4KA, PI4KB, PIANP, PIAS1, PIAS2,
PIAS3, PIAS4, PIBF1, PICALM, PID1, PIDD1, PIERCE1, PIEZO1, PIF1, PIGA, PIGB, PIGC, PIGF, PIGG, PIGH, PIGL, PIGM, PIGN, PIGO, PIGP, PIGQ, PIGS, PIGT, PIGU, PIGV,
PIGW, PIGX, PIGY, PIGZ, PIH1D1, PIH1D2, PIK3AP1, PIK3C3, PIK3CA, PIK3CD, PIK3CD-AS1, PIK3CG, PIK3IP1, PIK3R1, PIK3R2, PIK3R3, PIK3R4, PIK3R5, PIKFYVE, PILRA, PILRB, PIM1, PIM2, PIM3, PIMREG,
PIN1, PIN4, PINK1, PINX1, PIP4K2A, PIP4K2B, PIP4K2C, PIP5K1A, PIP5K1B, PIP5K1C, PIP5KL1, PIPOX, PIR, PIR-FIGF, PISD, PITHD1, PITPNA, PITPNB, PITPNC1, PITPNM1, PITPNM3, PITRM1, PITX1, PITX3, PIWIL4,
PJA2, PJVK, PKD1, PKD2, PKD2L2, PKDCC, PKIA, PKIG, PKLR, PKM, PKMYT1, PKN1, PKN2, PKN3, PKNOX1, PKNOX2, PKP2, PKP3, PKP4, PLA2G12A, PLA2G15, PLA2G2A, PLA2G2E, PLA2G6, PLA2G7,
PLA2R1, PLAA, PLAAT1, PLAAT3, PLAAT5, PLAG1, PLAGL1, PLAGL2, PLAU, PLAUR, PLBD1, PLBD2, PLCB1, PLCB2, PLCB3, PLCB4, PLCD1, PLCD3, PLCE1, PLCG1, PLCG2, PLCH2, PLCL1, PLCL2, PLCXD1,
PLCXD2, PLD1, PLD2, PLD3, PLD6, PLEC, PLEKHA1, PLEKHA2, PLEKHA3, PLEKHA4, PLEKHA5, PLEKHA6, PLEKHA7, PLEKHA8, PLEKHA8P1, PLEKHB2, PLEKHD1, PLEKHF1, PLEKHF2, PLEKHG1, PLEKHG2, PLEKHG3, PLEKHG4, PLEKHG6, PLEKHH1
